# MEIS1 (Meis homeobox 1)

Organism: Homo sapiens
Source: TFLink, small-scale evidence

Targets (4):
- AR (androgen receptor): inferred by curator [TRRUST]; PMID 25158280, 29087512
- ITGA9 (integrin subunit alpha 9): inferred by curator [TRRUST]; PMID 23139255, 29087512
- PF4 (platelet factor 4): inferred by curator [TRRUST]; PMID 12609849, 29087512, 12732210
- SOX3 (SRY-box transcription factor 3): inferred by curator [TRRUST]; PMID 19799567, 29087512
